# Mammary-pericyte Cell

Organism: Homo sapiens
Source: Enrichr library Tabula Sapiens
Set type: marker genes of a cell type
Resource: https://tabula-sapiens-portal.ds.czbiohub.org/

Genes (100):
- ADAMTS4 (ADAM metallopeptidase with thrombospondin type 1 motif 4)
- AKAP12 (A-kinase anchoring protein 12)
- B2M (beta-2-microglobulin)
- BTG1 (BTG anti-proliferation factor 1)
- C11orf96 (chromosome 11 open reading frame 96)
- CALD1 (caldesmon 1)
- CEBPD (CCAAT enhancer binding protein delta)
- COL4A1 (collagen type IV alpha 1 chain)
- COL4A2 (collagen type IV alpha 2 chain)
- CST3 (cystatin C)
- DDIT4 (DNA damage inducible transcript 4)
- EEF1A1 (eukaryotic translation elongation factor 1 alpha 1)
- EEF2 (eukaryotic translation elongation factor 2)
- EIF1 (eukaryotic translation initiation factor 1)
- FAU (FAU ubiquitin like and ribosomal protein S30 fusion)
- FTH1 (ferritin heavy chain 1)
- FTL (ferritin light chain)
- GAPDH (glyceraldehyde-3-phosphate dehydrogenase)
- H3-3B (H3.3 histone B)
- IFITM3 (interferon induced transmembrane protein 3)
- IGFBP7 (insulin like growth factor binding protein 7)
- LDHA (lactate dehydrogenase A)
- MT-ATP6 (mitochondrially encoded ATP synthase 6)
- MT-CO1 (mitochondrially encoded cytochrome c oxidase I)
- MT-CO2 (mitochondrially encoded cytochrome c oxidase II)
- MT-CO3 (mitochondrially encoded cytochrome c oxidase III)
- MT-CYB (mitochondrially encoded cytochrome b)
- MT-ND2 (mitochondrially encoded NADH dehydrogenase 2)
- MT-ND3 (mitochondrially encoded NADH dehydrogenase 3)
- MT-ND4 (mitochondrially encoded NADH dehydrogenase 4)
- MT-ND5 (mitochondrially encoded NADH dehydrogenase 5)
- MT2A (metallothionein 2A)
- PDGFRB (platelet derived growth factor receptor beta)
- PDK4 (pyruvate dehydrogenase kinase 4)
- PLIN2 (perilipin 2)
- PTMA (prothymosin alpha)
- RACK1 (receptor for activated C kinase 1)
- RPL10A (ribosomal protein L10a)
- RPL11 (ribosomal protein L11)
- RPL12 (ribosomal protein L12)
- RPL13A (ribosomal protein L13a)
- RPL14 (ribosomal protein L14)
- RPL15 (ribosomal protein L15)
- RPL18 (ribosomal protein L18)
- RPL18A (ribosomal protein L18a)
- RPL19 (ribosomal protein L19)
- RPL21 (ribosomal protein L21)
- RPL23A (ribosomal protein L23a)
- RPL26 (ribosomal protein L26)
- RPL28 (ribosomal protein L28)
- RPL29 (ribosomal protein L29)
- RPL3 (ribosomal protein L3)
- RPL30 (ribosomal protein L30)
- RPL32 (ribosomal protein L32)
- RPL34 (ribosomal protein L34)
- RPL35 (ribosomal protein L35)
- RPL35A (ribosomal protein L35a)
- RPL36 (ribosomal protein L36)
- RPL37 (ribosomal protein L37)
- RPL37A (ribosomal protein L37a)
- RPL39 (ribosomal protein L39)
- RPL41 (ribosomal protein L41)
- RPL5 (ribosomal protein L5)
- RPL6 (ribosomal protein L6)
- RPL7A (ribosomal protein L7a)
- RPL8 (ribosomal protein L8)
- RPL9 (ribosomal protein L9)
- RPLP0 (ribosomal protein lateral stalk subunit P0)
- RPLP1 (ribosomal protein lateral stalk subunit P1)
- RPLP2 (ribosomal protein lateral stalk subunit P2)
- RPS11 (ribosomal protein S11)
- RPS13 (ribosomal protein S13)
- RPS14 (ribosomal protein S14)
- RPS15 (ribosomal protein S15)
- RPS15A (ribosomal protein S15a)
- RPS16 (ribosomal protein S16)
- RPS18 (ribosomal protein S18)
- RPS19 (ribosomal protein S19)
- RPS2 (ribosomal protein S2)
- RPS23 (ribosomal protein S23)
- RPS24 (ribosomal protein S24)
- RPS27 (ribosomal protein S27)
- RPS27A (ribosomal protein S27a)
- RPS28 (ribosomal protein S28)
- RPS3 (ribosomal protein S3)
- RPS3A (ribosomal protein S3A)
- RPS4X (ribosomal protein S4 X-linked)
- RPS5 (ribosomal protein S5)
- RPS6 (ribosomal protein S6)
- RPS7 (ribosomal protein S7)
- RPS8 (ribosomal protein S8)
- RPS9 (ribosomal protein S9)
- SERPINE1 (serpin family E member 1)
- TFPI (tissue factor pathway inhibitor)
- TIMP1 (TIMP metallopeptidase inhibitor 1)
- TIMP3 (TIMP metallopeptidase inhibitor 3)
- TMSB4X (thymosin beta 4 X-linked)
- TPT1 (tumor protein, translationally-controlled 1)
- UBA52 (ubiquitin A-52 residue ribosomal protein fusion product 1)
- VIM (vimentin)
